# MP:0011448 decreased dopaminergic neuron number

Organism: Mus musculus
Source: Enrichr library MGI Mammalian Phenotype 2017
Set type: genes associated with a phenotype

Genes (16):
- Sncg (synuclein, gamma)
- Snca (synuclein, alpha)
- Pitx3 (paired-like homeodomain transcription factor 3)
- Reln (reelin)
- Kcnj6 (potassium inwardly-rectifying channel, subfamily J, member 6)
- En1 (engrailed 1)
- Slc18a2 (solute carrier family 18 (vesicular monoamine), member 2)
- Tgfb2 (transforming growth factor, beta 2)
- Adcyap1 (adenylate cyclase activating polypeptide 1)
- Ntrk2 (neurotrophic tyrosine kinase, receptor, type 2)
- Hipk2 (homeodomain interacting protein kinase 2)
- Ferd3l (Fer3 like bHLH transcription factor)
- Tshr (thyroid stimulating hormone receptor)
- Chrna4 (cholinergic receptor, nicotinic, alpha polypeptide 4)
- Drd2 (dopamine receptor D2)
- Lmx1a (LIM homeobox transcription factor 1 alpha)
